Gene list: cellular response to nitrogen starvation
Species: Homo sapiens
Database: Harmonizome dataset GO Biological Process Annotations 2025
Description: Any process that results in a change in state or activity of a cell (in terms of movement, secretion, enzyme production, gene expression, etc.) as a result of deprivation of nitrogen. (Gene Ontology, GO_0006995)
Link: http://amigo.geneontology.org/amigo/term/GO:0006995
Set type: biological process
Association: gene-biological process associations from curated gene annotations
Measurement: association by literature curation

Genes (11):
MAP1LC3B, GABARAP, ATG7, BECN2, GABARAPL2, MAP1LC3A, BECN1, ATG5, MAP1LC3C, GABARAPL1, MAP1LC3B2
